RECOMBINANT LYMPHOKINE
Homo sapiens, DGIdb

Targets (7):
- FGF2 (fibroblast growth factor 2): NCI
- HLA-DQA1 (major histocompatibility complex, class II, DQ alpha 1): NCI
- ITGAL (integrin subunit alpha L): NCI
- ITGB2 (integrin subunit beta 2): NCI
- LPL (lipoprotein lipase): NCI
- PLAT (plasminogen activator, tissue type): NCI
- UMOD (uromodulin): NCI
